Organism: Danio rerio
Source: Gene Ontology annotations
Aspect: biological process
Evidence codes: IEA electronic annotation; ISS sequence or structural similarity

Genes annotated directly (1):
- shtn1 (shootin 1): involved in, ISS

Genes annotated directly: involved in, IEA (4):
- unc5ca (unc-5 netrin receptor Ca)
- unc5a (unc-5 netrin receptor A)
- unc5da (unc-5 netrin receptor Da)
- unc5db (unc-5 netrin receptor Db)

GO term: netrin-activated signaling pathway
The series of molecular signals initiated by the binding of a netrin protein to its receptor on the surface of the target cell, and ending with the regulation of a downstream cellular process, e.g. transcription. Netrins can act as chemoattractant signals for some cells and chemorepellent signals for others. Netrins also have roles outside of cell and axon guidance.
Identifier: GO:0038007
Synonyms: netrin signaling pathway; netrin-activated signal transduction pathway; netrin-activated signalling pathway; netrin-mediated signaling pathway
Parent terms: is a cell surface receptor signaling pathway
